Organism: Mus musculus
Source: miEAA, miRPathDB GO Biological process mature

microRNAs (6):
- mmu-miR-148a-3p
- mmu-miR-152-3p
- mmu-miR-1960
- mmu-miR-125b-2-3p
- mmu-miR-201-5p
- mmu-miR-148b-3p

microRNA set: positive regulation of osteoblast proliferation
